# glucose 1-dehydrogenase (NADP+) activity

Organism: Mus musculus
Source: Gene Ontology annotations
Aspect: molecular function
Evidence codes: EXP inferred from experiment; IEA electronic annotation

Catalysis of the reaction: D-glucose + NADP+ = D-glucono-1,5-lactone + NADPH.

Genes annotated directly (2):
- Dhdh (dihydrodiol dehydrogenase): enables, IEA
- H6pd (hexose-6-phosphate dehydrogenase (glucose 1-dehydrogenase)): enables, EXP PMID:4169027; IEA

Identifier: GO:0047935
Parent terms: is a glucose 1-dehydrogenase [NAD(P)+] activity
